microRNA set: epidermal growth factor catabolic process (GO:0007174)
Species: Homo sapiens
Database: miEAA, GO Annotations indirect mature

microRNAs (44):
hsa-miR-6830-5p, hsa-miR-4437, hsa-miR-6882-3p, hsa-miR-6817-5p, hsa-miR-676-3p, hsa-miR-6785-5p, hsa-miR-6127, hsa-miR-4769-3p, hsa-miR-324-3p, hsa-miR-6847-3p, hsa-miR-6748-5p, hsa-miR-6835-5p, hsa-miR-5681a, hsa-miR-6759-5p, hsa-miR-6893-3p, hsa-miR-6733-5p, hsa-miR-2355-3p, hsa-miR-149-3p, hsa-miR-6130, hsa-miR-6793-5p, hsa-miR-1249-5p, hsa-miR-4756-5p, hsa-miR-370-3p, hsa-miR-5590-5p, hsa-miR-1321,
hsa-miR-6797-5p, hsa-miR-6739-5p, hsa-miR-4779, hsa-miR-561-5p, hsa-miR-6783-5p, hsa-miR-3173-3p, hsa-miR-6881-5p, hsa-miR-6883-5p, hsa-miR-4728-5p, hsa-miR-4739, hsa-miR-3153, hsa-miR-6129, hsa-miR-6133, hsa-miR-6891-5p, hsa-miR-5580-5p, hsa-miR-3614-3p, hsa-miR-4510, hsa-miR-3124-5p, hsa-miR-299-3p
